GO term: HAUS complex
Species: Gallus gallus
Database: Gene Ontology annotations
Description: A protein complex that localizes to interphase centrosomes and to mitotic spindle tubules and regulates mitotic spindle assembly and centrosome integrity; in human, the complex consists of eight subunits, some of which are homologous to subunits of the Drosophila Augmin complex.
Identifier: GO:0070652
Synonyms: HAUS augmin complex
Parent terms: is a microtubule associated complex
Aspect: cellular component
Evidence codes: IBA biological aspect of ancestor; IEA electronic annotation

Genes annotated directly (2):
- HAUS6 (HAUS augmin like complex subunit 6): part of, IEA
- HAUS8 (HAUS augmin like complex subunit 8): part of, IEA

Genes annotated directly: part of, IEA; IBA (4):
LOC101751348, HAUS3, HAUS1, HAUS2
